Laetisaria arvalis: curated Gene Ontology annotations
Source: UniProt-GOA
Evidence codes: EXP inferred from experiment

extracellular region (cellular component, GO:0005576)
- X325 (Lytic polysaccharide monooxygenase-like protein X325): located in, EXP PMID:31932718
